Organism: Homo sapiens
Source: Enrichr library Rummagene transcription factors
Set type: gene sets mined from supplementary tables of open-access papers
Resource: https://rummagene.com/

Genes (376):
ABCA7, ABCD1, ABHD14B, ABHD4, ADAMTSL4, AGO1, ALG3, AMH, AMN, ANO7, ANO8, ANP32A, ANP32CP, ANXA2, ANXA2P2, APBB3, APC2, APEX2, API5, ARAP3, ARHGAP33, ARHGDIB, ATF7, ATG4B, ATP11A,
ATP2B4, ATP5IF1, ATP8B3, ATXN1L, AVL9, B4GALNT1, B9D1, BAIAP2L1, BAZ2A, BCL2L1, BCL3, BHLHE40, BMP1, CALCOCO1, CALM3, CALR, CAMK2G, CAPN15, CAPZB, CARM1, CBX7, CCDC69, CCNY, CD164, CDC25B,
CDC42BPB, CDC42EP1, CDK16, CDKN1A, CELF1, CELSR2, CENPA, CEP170B, CHAMP1, CHERP, CIC, CLK3, CMIP, CNN2, COA4, COPA, CPNE7, CREG1, CSF1, CSK, CSNK1A1, CSRP1, CTDSPL, CTSD, CYB5R3,
DAZAP2, DBT, DCAF6, DIAPH1, DMPK, DMTN, DNHD1, DPF2, DVL3, ECD, EDC3, EEIG1, EFNA3, EGR1, EHD2, EIF4EBP2, EIF5A, EIF5AL1, ELF4, EMC10, ENO3, ETV4, ETV5, EXOC3, FAR1,
FBRS, FBRSL1, FBXL19, FBXO17, FKBP4, FN3K, FOXJ2, FOXM1, FOXP4, FOXRED2, FURIN, FXYD5, G6PC3, GAS6, GGA1, GOLGA3, GORASP2, GRPEL2, GSTM4, GTPBP6, HAPSTR1, HGH1, HGSNAT, HMG20B, HMGA1,
HOXB3, HOXB9, HOXC6, HPCAL1, ICAM5, IDS, IGSF8, IL17RA, IQSEC1, IRF2, ISG20L2, JUP, KANK2, KANSL1, KCTD7, KDM2A, KDM6B, KPNA4, LAMA5, LAPTM5, LARP1, LAS1L, LEPROT, LRP8, LRRC41,
LRRC8C, LSM12, MACROH2A1, MAP1B, MAP2K2, MAPRE2, MAPRE3, MARVELD1, MBD6, MCCC2, MCFD2, MDC1, MDK, MED15, MEF2D, MEX3A, MFGE8, MFSD12, MGRN1, MICAL3, MIDN, MKNK2, MLF2, MOV10, MPZL1,
MROH1, MRPL20, MSMO1, MSN, MTR, MUC1, MZF1, NAA80, NACC1, NCBP3, NCKAP5L, NDRG2, NDUFB9, NFIA, NFIX, NHERF1, NHSL3, NLE1, NLGN2, NLN, NOC4L, NOL4L, NOP58, NPEPPS, NPRL3,
NR6A1, NRSN2, NUMBL, OBSCN, OSBPL5, OXA1L, PA2G4, PABPC1L, PAFAH1B2, PCED1A, PCGF3, PDCD6, PEX19, PGGHG, PIAS3, PILRB, PIP4K2C, PIP5K1C, PKP3, PLAGL2, PLBD2, PLPPR2, PML, POFUT2, PPP1R9B,
PPT2, PRAF2, PRKACA, PROSER3, PRR13, PRSS16, PRXL2B, PTBP3, PTMS, PTPN23, PXN, PYGO2, R3HDM4, RAB10, RAB11B, RAD54L, RAI1, RAP1B, RAP1BL, RAP2C, RBM10, RBM38, RBPMS2, RGS14, RHBDD2,
RHBDF1, RIPOR1, RNF26, RNF38, RNF41, RPRD1B, RTL8A, RTL8B, RTL8C, RUSF1, SAE1, SAMD1, SBNO2, SCAF1, SCAMP4, SCD, SEC31A, SELENON, SETD1A, SF3A1, SF3B4, SFXN3, SH3BGRL3, SIGMAR1, SIX5,
SLC22A5, SLC25A23, SLC25A35, SLC25A44, SLC31A1, SLC35A4, SLC35H1, SLC38A7, SLC48A1, SLC7A5, SLC9A1, SMAD3, SMARCD1, SMTN, SMYD5, SNCG, SPACA6, SPEG, SPIN4, SRCAP, SREBF1, SREBF2, SRPRA, SSH2, STING1,
STK35, STK40, STRBP, STRN4, STXBP1, SUPT3H, SYVN1, TAGLN2, TAPBP, TBC1D10B, TBC1D31, TCEA2, TCF25, TET3, TGM2, TGOLN2, THEM4, TLK1, TMEM127, TMEM165, TMEM184B, TMEM201, TMEM214, TMEM63B, TMEM74B,
TMOD3, TNFRSF1A, TOR4A, TP53, TP53INP2, TPD52L2, TPGS2, TPM4, TRAF3, TRAM2, TRIM14, TRIM25, TRIM62, TSKU, TSPAN14, TSPAN4, TSPYL4, TXN2, U2AF2, UBE2D3, UBE2H, UBQLN4, USP21, VAMP2, VCL,
VEGFA, VPS37B, VPS52, WASL, WBP2, WIZ, YLPM1, ZBTB44, ZBTB7A, ZBTB7B, ZC3H12A, ZCCHC24, ZCCHC3, ZCCHC7, ZFP36L1, ZMIZ1, ZNF358, ZNF664, ZNF76, ZNF800, ZNRF1, ZSCAN5A, ZSCAN5B, ZSCAN5C, ZSCAN5DP,
ZSWIM4

Gene list: PMC8812561-pnas.2110428119.sd11.xlsx-Sheet1-The Overlapping Genes Of LCDR KD RNA-seq hnRNP K KD RNA-seq hnRNP K RIP-seq And eCLIP-seq AR
Study: PMC8812561
